Organism: Gallus gallus
Source: Gene Ontology annotations
Aspect: biological process
Evidence codes: IEA electronic annotation

Genes annotated directly (1):
- LDLRAP1 (low density lipoprotein receptor adaptor protein 1): involved in, IEA

GO term: positive regulation of receptor-mediated endocytosis involved in cholesterol transport
Any process that activates or increases the frequency, rate or extent of receptor-mediated endocytosis involved in cholesterol transport.
Identifier: GO:1905602
Synonyms: up regulation of receptor-mediated endocytosis involved in cholesterol transport; up-regulation of receptor-mediated endocytosis involved in cholesterol transport; upregulation of receptor-mediated endocytosis involved in cholesterol transport
Parent terms: is a positive regulation of intracellular cholesterol transport; is a positive regulation of receptor-mediated endocytosis
Regulates: positively regulates receptor-mediated endocytosis involved in cholesterol transport
